Organism: Homo sapiens
Source: ChEA3 tissue library, heart
Content: genes co-expressed with the factor in samples of this tissue

Co-expressed genes (300):
RPS2P7, HOXA13, RPS19, GSTA3, RP11-341N2.5, RPL23AP61, CST4, DEFA6, RPL10AP6, RP11-758I14.3, RSPO2, NAP1L1P3, SH2D7, CLDN22, CCDC74BP1, RPS23, CRH, B3GNT4, EME1, GTF2IRD1P1, S100Z, RPL12P13, RPL23AP31, CATSPERH, AC009245.3,
CAPN12, NUCKS1P1, RPL37A, RNASEK-C17orf49, CIMIP2A, DEGS2, NKAIN4, APOC1P1, MTATP8P1, PITX1, CTD-2192J16.22, ATP12A, FOXQ1, ATP6V1C2, RPL31P11, RSPH9, GPR87, FSCN3, RPS27A, DDTL, TTC22, NEUROD1, MMACHC, CENPW, MAGEA3,
CCDC152, SNRPF, RAD9A, RP11-356M20.2, TFAP2A, RPS28, CLDN10, MED15P9, KMO, NACA4P, P2RY11, SLC19A1, RP11-290O12.1, RPL23AP38, RPLP1, DOC2A, SDR16C5, POU5F1B, CXCL14, CNTD1, GPR37L1, PABPC3, CLEC1B, DLX5, RPL17-C18orf32,
ZBED2, BRF2, CABP7, FOXP3, RPS2P55, TBCA, SNX22, RP11-468E2.2, RPS14, GS1-393G12.13, GS1-309P15.4, CMTM7, RPL23AP57, B3GAT2, RP1-292B18.1, C1orf56, EIF5AL1, PCMTD1P7, ERN2, TMEM92, P2RX5-TAX1BP3, DMRT1, HPCA, RP11-366M4.1, XAGE2,
SST, GATC, PFDN4, RP11-529J17.3, SNRPB2, CLUL1, DLX6, PAGE4, RPL38, SYCE1L, FGF20, RPL34, RP11-312J18.5, GPR83, SLC30A8, S100A14, TOMM20L, OXGR1, RPL36A, PRAC1, RP1-296G17.3, KLLN, TXNDC17, GATA3, HPGD,
RPA3, CENATAC, PRICKLE4, NODAL, LDLRAD2, EGFL8, RP11-179A10.2, GRIN3B, PROSER2, PDZD7, AP000568.2, AGBL5, RPL21P134, RPS6P22, EGFL6, DAQB-143M3.10, HMGB1P5, PSMC1P10, SNRPG, NUDT17, TRMT112, RP11-350G24.2, ST13P12, AMZ2P1, RPL35A,
RP11-561B11.2, RP11-112J1.1, UNC93A, RP11-38O23.4, EMX1, RUMY4, HOXD11, BEX5, GCC1, RPL37, TPM4P1, TVP23A, NSUN5P2, RPL31, LRRC75A, SYCP3, DMRT3, DPPA3, RPL41, AL928654.7, ZNF736P9Y, RPS26, SLC6A15, XCL1, EPSTI1,
PLD4, XXBAC-BCX105D18.9, CTB-96E2.2, WNT16, GLCCI1, C5orf63, DPP10, NR1I3, HOXD13, CALY, GGACT, PDGFA, OR7E35P, RPSAP48, RP11-804M7.1, SEM1, NOG, SNX6P1, RP11-253E3.1, CTSE, SCML2P1, RP11-435I10.4, RPL31P63, RNF39, EIF2S2P3,
PCDH11Y, OTX2, TMA16, AC005795.1, CASKIN1, RPL27A, GPR62, PTRHD1, KCNK12, BOLA2, RP11-1099M24.7, MNX1, RBIS, HMGN1P38, NEUROD2, RP11-315D16.2, SPAG8, FOXJ1, CETN3, TREH, CCN6, CLVS1, RP3-393E18.1, FAM133DP, RPS21,
COMMD6, PPT2-EGFL8, FIMP1, PRSS16, NECTIN4, RP1-190J20.2, TMEM229A, PHLDA2, FGF23, CAMLG, KCNH5, TMA7, SUPT3H, TMEM200B, NSA2, BCL11B, TMEM79, ECEL1P2, ZNF428, SNRPD1, RPL3P4, RPL5P34, TNFSF15, CPN1, ARID3A,
CNFN, HOXC11, RP5-928E24.4, YWHAZP2, PTCD1, CCNI2, RPS6P12, SETD6, CTD-2302E22.1, SPDYA, RPSAP4, ARG2, HSH2D, CELF4, PNRC2P1, RP11-849F2.10, DLX3, PIN4, LYPD4, CNIH4, RP11-486M3.3, PCDHA12, PLAC8, RPS3, MCMDC2,
RP11-297L17.6, RAD51, PET100, LSM8, GSTA2, EIF2S2, SLC4A5, BLOC1S4, RIMS2, POLR2E, KRT18P11, CTD-2062F14.2, MARVELD2, NLRP8, IL18BP, AC133965.1, KCNH8, UBA52, DRC12, TFPI2, XKR6, AC009502.1, TRIM59, RPS29, SUMO2

Transcription factor: DMRTA2 (DMRT like family A2)
